# DNA recombinase complex

Organism: Danio rerio
Source: Gene Ontology annotations
Aspect: cellular component
Evidence codes: IBA biological aspect of ancestor; IPI physical interaction

A protein-DNA complex consisting of a higher-order oligomer of strand exchange proteins (recombinases) on single-stranded DNA.

Genes annotated directly (2):
- rag1 (recombination activating 1): part of, IPI with rag1, rag2 PMID:26548953; IBA
- rag2 (recombination activating gene 2): part of, IPI with rag1, rag2 PMID:26548953; IBA

Identifier: GO:0097519
Parent terms: is a protein-DNA complex
